# Elevated expression in Oligodendrocyte progenitor cells (cell type) (part 1 of 2)

Organism: Homo sapiens
Source: Human Protein Atlas

Genes (1323):
- BKGD: (cell type enhanced, 53.5 nCPM)
- TSPAN7 (tetraspanin 7): (cell type enhanced, 432.9 nCPM)
- LHFPL3: (group enriched, 4454.9 nCPM)
- TSBP1 (testis expressed basic protein 1): (cell type enhanced, 13.0 nCPM)
- ACACA: (cell type enhanced, 260.0 nCPM)
- TSEN34: (cell type enhanced, 10.3 nCPM)
- CTTNBP2: (cell type enhanced, 601.7 nCPM)
- TJP1: (cell type enhanced, 519.1 nCPM)
- SPNS1: (cell type enhanced, 17.2 nCPM)
- SCN2A: (cell type enhanced, 265.9 nCPM)
- FSD1: (cell type enhanced, 16.1 nCPM)
- DOCK3: (cell type enhanced, 709.2 nCPM)
- DEFB109B: (cell type enhanced, 1.3 nCPM)
- C2orf80: (cell type enhanced, 44.7 nCPM)
- IPO4: (cell type enhanced, 1.6 nCPM)
- DLG2: (cell type enhanced, 2976.1 nCPM)
- PPP4R4: (group enriched, 35.4 nCPM)
- NOMO1: (cell type enhanced, 16.5 nCPM)
- PCDHGB4: (cell type enhanced, 7.5 nCPM)
- RASA3: (cell type enhanced, 27.5 nCPM)
- EXOSC4 (exosome component 4): (cell type enhanced, 4.4 nCPM)
- APBA1: (cell type enhanced, 203.2 nCPM)
- ATP13A4: (cell type enhanced, 313.5 nCPM)
- ALG9: (cell type enhanced, 26.7 nCPM)
- CATSPERQ: (cell type enhanced, 1.8 nCPM)
- BCAP29: (cell type enhanced, 65.4 nCPM)
- GPC2: (cell type enhanced, 17.5 nCPM)
- NME9 (NME/NM23 family member 9): (cell type enhanced, 159.3 nCPM)
- MED20: (cell type enhanced, 4.8 nCPM)
- RAB43: (cell type enhanced, 3.9 nCPM)
- SUSD5: (cell type enhanced, 114.0 nCPM)
- EFS: (cell type enhanced, 46.6 nCPM)
- CORO7: (cell type enhanced, 23.2 nCPM)
- ZNF99: (cell type enhanced, 6.7 nCPM)
- SAPCD2: (cell type enhanced, 46.1 nCPM)
- ISY1: (cell type enhanced, 10.6 nCPM)
- CHRNB1: (cell type enhanced, 3.0 nCPM)
- HEPACAM (hepatic and glial cell adhesion molecule): (cell type enhanced, 130.8 nCPM)
- PCDHGA9 (protocadherin gamma subfamily A, 9): (cell type enhanced, 1.9 nCPM)
- SLC37A4 (solute carrier family 37 member 4): (cell type enhanced, 4.5 nCPM)
- SORCS3: (cell type enhanced, 592.7 nCPM)
- B3GALNT2: (cell type enhanced, 47.5 nCPM)
- PTPRD: (cell type enhanced, 1371.2 nCPM)
- CADM3: (cell type enhanced, 46.0 nCPM)
- SNAP91: (cell type enhanced, 290.1 nCPM)
- NECTIN3: (cell type enhanced, 241.4 nCPM)
- HERC3: (cell type enhanced, 67.7 nCPM)
- RXRB: (cell type enhanced, 16.7 nCPM)
- FUT9: (cell type enhanced, 246.8 nCPM)
- SLC2A13: (cell type enhanced, 411.1 nCPM)
- GPSM2: (cell type enhanced, 245.8 nCPM)
- RBM34: (cell type enhanced, 18.7 nCPM)
- SSTR1 (somatostatin receptor 1): (cell type enhanced, 25.1 nCPM)
- KCNQ2: (cell type enhanced, 100.2 nCPM)
- TAPBP: (cell type enhanced, 43.6 nCPM)
- AK5: (cell type enhanced, 120.2 nCPM)
- MYO5A: (cell type enhanced, 482.9 nCPM)
- KIF5C: (cell type enhanced, 188.5 nCPM)
- PIK3R2: (group enriched, 18.4 nCPM)
- ARL17B: (cell type enhanced, 176.3 nCPM)
- SHROOM4: (cell type enhanced, 134.5 nCPM)
- PCDHGA7: (cell type enhanced, 1.9 nCPM)
- KLKB1: (cell type enhanced, 17.3 nCPM)
- CRLS1: (cell type enhanced, 47.1 nCPM)
- MED17: (cell type enhanced, 32.9 nCPM)
- GLRB: (cell type enhanced, 142.3 nCPM)
- PCDHA4: (cell type enhanced, 7.4 nCPM)
- HIGD1C: (cell type enhanced, 6.0 nCPM)
- CMTR2: (cell type enhanced, 22.6 nCPM)
- ZBTB4: (cell type enhanced, 31.3 nCPM)
- OLIG1: (group enriched, 701.1 nCPM)
- ARHGAP17: (cell type enhanced, 68.7 nCPM)
- PCMTD2: (cell type enhanced, 167.9 nCPM)
- ZFP69B (ZFP69 zinc finger protein B): (cell type enhanced, 8.3 nCPM)
- ZNF704: (cell type enhanced, 470.7 nCPM)
- GBGT1: (cell type enhanced, 2.8 nCPM)
- CARMIL3: (group enriched, 7.1 nCPM)
- CSGALNACT1: (cell type enhanced, 604.3 nCPM)
- TNFRSF6B: (cell type enhanced, 4.8 nCPM)
- MRPS5: (cell type enhanced, 69.7 nCPM)
- EPHA5: (cell type enhanced, 111.6 nCPM)
- MRNIP: (cell type enhanced, 22.2 nCPM)
- SLC22A17: (cell type enhanced, 178.3 nCPM)
- SUSD4: (cell type enhanced, 155.1 nCPM)
- PACC1: (cell type enhanced, 48.2 nCPM)
- CNTN1: (cell type enhanced, 1513.5 nCPM)
- PXDN (peroxidasin): (cell type enhanced, 96.1 nCPM)
- MT3: (cell type enhanced, 209.7 nCPM)
- ASXL3: (cell type enhanced, 101.2 nCPM)
- ATL1: (cell type enhanced, 133.2 nCPM)
- TRIM39: (group enriched, 6.1 nCPM)
- HAPLN4: (group enriched, 3.3 nCPM)
- CNTN6: (cell type enhanced, 80.2 nCPM)
- ETV5: (cell type enhanced, 194.0 nCPM)
- ZNF285 (zinc finger protein 285): (group enriched, 12.8 nCPM)
- HECW2: (cell type enhanced, 203.8 nCPM)
- ZNF251: (cell type enhanced, 53.1 nCPM)
- MRPS12: (cell type enhanced, 4.3 nCPM)
- NALCN: (cell type enhanced, 440.0 nCPM)
- DGAT1: (cell type enhanced, 23.7 nCPM)
- NRSN1: (cell type enhanced, 77.9 nCPM)
- DCHS1: (cell type enhanced, 14.6 nCPM)
- TMOD2: (cell type enhanced, 118.7 nCPM)
- SOBP: (cell type enhanced, 356.4 nCPM)
- IL11RA: (cell type enhanced, 8.0 nCPM)
- GPR158: (cell type enhanced, 427.9 nCPM)
- GAL3ST3: (cell type enhanced, 8.0 nCPM)
- SALL3 (spalt like transcription factor 3): (cell type enhanced, 72.8 nCPM)
- DCLK2: (cell type enhanced, 288.9 nCPM)
- HYPK: (group enriched, 19.2 nCPM)
- THTPA: (cell type enhanced, 6.4 nCPM)
- EIF3C: (cell type enhanced, 19.7 nCPM)
- SCAMP3: (cell type enhanced, 21.0 nCPM)
- LRRN1: (cell type enhanced, 549.8 nCPM)
- GPR156: (cell type enhanced, 20.6 nCPM)
- ZNF780B: (cell type enhanced, 83.0 nCPM)
- ASCL5: (cell type enhanced, 1.2 nCPM)
- ZBTB22: (cell type enhanced, 3.6 nCPM)
- ZNF311: (cell type enhanced, 2.4 nCPM)
- EMID1: (cell type enhanced, 104.5 nCPM)
- GINS3 (GINS complex subunit 3): (cell type enhanced, 75.8 nCPM)
- FLRT1: (cell type enhanced, 29.0 nCPM)
- PYCR2: (cell type enhanced, 10.4 nCPM)
- NRXN1: (cell type enhanced, 6784.3 nCPM)
- BLM: (cell type enhanced, 119.8 nCPM)
- NCAM2: (cell type enhanced, 2609.3 nCPM)
- FOXG1: (cell type enhanced, 22.5 nCPM)
- SPRY4: (cell type enhanced, 99.5 nCPM)
- SCN9A: (cell type enhanced, 299.5 nCPM)
- TVP23C: (group enriched, 118.4 nCPM)
- CA8: (cell type enhanced, 215.0 nCPM)
- KCNAB3: (cell type enhanced, 12.3 nCPM)
- GPRASP2: (group enriched, 11.2 nCPM)
- L3MBTL1: (cell type enhanced, 31.3 nCPM)
- ZNHIT3: (cell type enhanced, 14.3 nCPM)
- PLPPR1: (cell type enhanced, 804.1 nCPM)
- JAM2: (cell type enhanced, 75.6 nCPM)
- RGPD5 (RANBP2 like and GRIP domain containing 5): (group enriched, 3.5 nCPM)
- H2AC25: (cell type enhanced, 1.7 nCPM)
- XKR6: (cell type enhanced, 384.5 nCPM)
- DPF1: (cell type enhanced, 32.2 nCPM)
- GPM6B: (cell type enhanced, 642.3 nCPM)
- ZCCHC24: (cell type enhanced, 312.3 nCPM)
- CASKIN2: (cell type enhanced, 29.7 nCPM)
- PLXNB3: (cell type enhanced, 24.6 nCPM)
- BBS1: (group enriched, 20.4 nCPM)
- MKRN3: (cell type enhanced, 152.3 nCPM)
- ZNF707: (cell type enhanced, 3.2 nCPM)
- TOP3A: (cell type enhanced, 22.8 nCPM)
- EPHB1: (cell type enhanced, 151.8 nCPM)
- CALCRL: (cell type enhanced, 378.2 nCPM)
- KCNA2: (cell type enhanced, 43.4 nCPM)
- ILDR2: (cell type enhanced, 184.2 nCPM)
- TRIM2: (cell type enhanced, 363.3 nCPM)
- PDE8B: (cell type enhanced, 344.4 nCPM)
- RTP5: (group enriched, 27.1 nCPM)
- CCDC144A: (cell type enhanced, 62.6 nCPM)
- HES5: (group enriched, 78.8 nCPM)
- SHC4 (SHC adaptor protein 4): (cell type enhanced, 54.5 nCPM)
- ANKRD55 (ankyrin repeat domain 55): (cell type enhanced, 58.0 nCPM)
- ASPNAT: (cell type enhanced, 39.5 nCPM)
- TMEM59L: (cell type enhanced, 71.5 nCPM)
- TOX2 (TOX high mobility group box family member 2): (cell type enhanced, 70.7 nCPM)
- PILRB: (cell type enhanced, 29.7 nCPM)
- SPOCK1 (SPARC (osteonectin), cwcv and kazal like domains proteoglycan 1): (cell type enhanced, 466.0 nCPM)
- ZNF222: (cell type enhanced, 4.7 nCPM)
- LPAR4: (cell type enhanced, 9.9 nCPM)
- NELL1 (neural EGFL like 1): (cell type enhanced, 388.7 nCPM)
- TIGD5: (cell type enhanced, 4.7 nCPM)
- RING1: (cell type enhanced, 28.0 nCPM)
- SLC25A32: (cell type enhanced, 39.7 nCPM)
- ZNF8: (group enriched, 9.7 nCPM)
- ST8SIA5: (cell type enhanced, 52.4 nCPM)
- ZNF35: (cell type enhanced, 12.5 nCPM)
- XKR4: (cell type enhanced, 1032.6 nCPM)
- MAMLD1: (cell type enhanced, 143.1 nCPM)
- C1QTNF3: (cell type enhanced, 19.8 nCPM)
- PCDHGA10: (group enriched, 25.3 nCPM)
- IL17D: (cell type enhanced, 30.3 nCPM)
- VPS33A: (group enriched, 18.1 nCPM)
- CXXC4: (cell type enhanced, 83.1 nCPM)
- FAIM2: (cell type enhanced, 63.4 nCPM)
- C1QL2 (complement C1q like 2): (group enriched, 51.9 nCPM)
- TPCN2: (cell type enhanced, 48.4 nCPM)
- PKNOX2: (cell type enhanced, 135.4 nCPM)
- LRRTM2: (cell type enhanced, 40.0 nCPM)
- ZNF623: (cell type enhanced, 9.6 nCPM)
- PSD2: (group enriched, 66.4 nCPM)
- NRG3: (cell type enhanced, 1468.0 nCPM)
- NEU4: (cell type enriched, 84.8 nCPM)
- TCP10L: (cell type enhanced, 23.2 nCPM)
- DLL1: (cell type enhanced, 36.7 nCPM)
- NANOS3: (group enriched, 5.3 nCPM)
- RGS7: (cell type enhanced, 843.8 nCPM)
- SLC25A51: (group enriched, 23.8 nCPM)
- GDPD1: (cell type enhanced, 58.6 nCPM)
- TMEM132C: (cell type enhanced, 806.3 nCPM)
- SLC7A10: (group enriched, 20.2 nCPM)
- TMEM100: (cell type enhanced, 32.3 nCPM)
- PLPPR4: (cell type enhanced, 131.3 nCPM)
- GPS2: (cell type enhanced, 30.5 nCPM)
- TMEM229B (transmembrane protein 229B): (cell type enhanced, 50.9 nCPM)
- KLHL4: (cell type enhanced, 75.9 nCPM)
- LRRC7: (cell type enhanced, 1214.3 nCPM)
- KCNK4: (cell type enhanced, 2.0 nCPM)
- CHAD: (cell type enhanced, 14.8 nCPM)
- PDGFRA: (group enriched, 296.2 nCPM)
- CNTNAP2: (cell type enhanced, 779.0 nCPM)
- AFAP1: (cell type enhanced, 204.0 nCPM)
- MGAT3: (cell type enhanced, 32.3 nCPM)
- ZNF443: (cell type enhanced, 2.4 nCPM)
- STX1B: (cell type enhanced, 15.7 nCPM)
- SOX8: (group enriched, 161.8 nCPM)
- AS3MT: (cell type enhanced, 8.6 nCPM)
- RABGEF1: (group enriched, 170.5 nCPM)
- SEMA7A: (cell type enhanced, 4.7 nCPM)
- CTNNA2: (cell type enhanced, 1929.3 nCPM)
- SYT3 (synaptotagmin 3): (cell type enhanced, 6.1 nCPM)
- ENSG00000255639: (cell type enhanced, 28.0 nCPM)
- ADORA1: (cell type enhanced, 54.5 nCPM)
- IL17RC (interleukin 17 receptor C): (cell type enhanced, 13.9 nCPM)
- HAUS3: (cell type enhanced, 2.7 nCPM)
- GLB1L3: (cell type enhanced, 12.5 nCPM)
- CSPG5: (cell type enhanced, 318.5 nCPM)
- CAMK4: (cell type enhanced, 190.4 nCPM)
- SERTAD4: (cell type enhanced, 4.0 nCPM)
- BORCS7: (cell type enhanced, 19.1 nCPM)
- BMERB1: (cell type enhanced, 156.3 nCPM)
- PTPRT: (cell type enhanced, 826.3 nCPM)
- SCN1A: (cell type enhanced, 835.0 nCPM)
- MSRA: (cell type enhanced, 371.9 nCPM)
- NAP1L3: (cell type enhanced, 21.2 nCPM)
- WDFY1: (cell type enhanced, 61.6 nCPM)
- INO80B: (cell type enhanced, 3.6 nCPM)
- SMG8: (cell type enhanced, 3.8 nCPM)
- AMT: (cell type enhanced, 12.2 nCPM)
- JAKMIP2: (cell type enhanced, 195.6 nCPM)
- WDR17: (cell type enhanced, 142.2 nCPM)
- DGKB: (cell type enhanced, 309.9 nCPM)
- BTBD17: (cell type enhanced, 9.8 nCPM)
- HIP1: (cell type enhanced, 545.9 nCPM)
- SPSB4: (cell type enhanced, 76.0 nCPM)
- RCAN1: (cell type enhanced, 63.6 nCPM)
- MARF1: (cell type enhanced, 38.7 nCPM)
- HAUS7: (cell type enhanced, 37.9 nCPM)
- IGLON5: (cell type enhanced, 11.9 nCPM)
- CDH6: (cell type enhanced, 66.6 nCPM)
- SCN3A: (cell type enhanced, 384.6 nCPM)
- EBF4: (cell type enhanced, 94.3 nCPM)
- APC2: (cell type enhanced, 58.4 nCPM)
- PPP1R18: (group enriched, 17.7 nCPM)
- HIF3A: (cell type enhanced, 184.4 nCPM)
- NUP42: (cell type enhanced, 215.9 nCPM)
- P2RX7: (cell type enhanced, 187.4 nCPM)
- HS6ST3: (cell type enhanced, 1362.7 nCPM)
- DLEU7: (cell type enhanced, 46.5 nCPM)
- CRELD1: (cell type enhanced, 33.9 nCPM)
- LY6G5C: (cell type enhanced, 2.6 nCPM)
- CFP (complement factor properdin): (cell type enhanced, 1.1 nCPM)
- FAM181B: (cell type enhanced, 56.4 nCPM)
- MSH5: (cell type enhanced, 5.1 nCPM)
- BRSK1: (cell type enhanced, 40.1 nCPM)
- SEPTIN8: (cell type enhanced, 107.7 nCPM)
- AKNAD1: (cell type enhanced, 52.3 nCPM)
- MARCHF1: (cell type enhanced, 1400.5 nCPM)
- LRFN5: (cell type enhanced, 467.2 nCPM)
- SPRED1: (cell type enhanced, 395.3 nCPM)
- PCDH20: (cell type enhanced, 45.5 nCPM)
- PCDHB15: (cell type enhanced, 10.9 nCPM)
- CSRNP3: (cell type enhanced, 424.8 nCPM)
- INTS3: (cell type enhanced, 37.0 nCPM)
- EHD3: (cell type enhanced, 58.5 nCPM)
- BMPER (BMP binding endothelial regulator): (cell type enhanced, 130.3 nCPM)
- AC145212.1: (group enriched, 88.7 nCPM)
- IBTK: (cell type enhanced, 105.0 nCPM)
- JPH4: (cell type enhanced, 58.6 nCPM)
- LLGL1: (cell type enhanced, 3.7 nCPM)
- OR2L3: (cell type enhanced, 9.7 nCPM)
- FYN: (cell type enhanced, 609.8 nCPM)
- THNSL1: (cell type enhanced, 5.9 nCPM)
- SYNCRIP: (cell type enhanced, 44.7 nCPM)
- CNTN3 (contactin 3): (cell type enhanced, 256.7 nCPM)
- ADARB2 (adenosine deaminase RNA specific B2 (inactive)): (cell type enhanced, 1295.5 nCPM)
- PIGW: (cell type enhanced, 3.3 nCPM)
- RFTN2: (cell type enhanced, 324.3 nCPM)
- BEST3: (cell type enhanced, 86.0 nCPM)
- GRIK1: (group enriched, 1553.2 nCPM)
- ENSG00000285953: (cell type enhanced, 11.5 nCPM)
- SGK1 (serum/glucocorticoid regulated kinase 1): (cell type enhanced, 515.9 nCPM)
- TSPAN11: (cell type enhanced, 50.7 nCPM)
- ZNF345: (cell type enhanced, 54.0 nCPM)
- ADGRB2: (cell type enhanced, 34.6 nCPM)
- TMEM163: (cell type enhanced, 343.7 nCPM)
- ST6GAL2: (cell type enhanced, 182.5 nCPM)
- CASP8AP2 (caspase 8 associated protein 2): (cell type enhanced, 38.1 nCPM)
- WFDC1: (cell type enhanced, 73.1 nCPM)
- STRADA: (cell type enhanced, 51.8 nCPM)
- LYNX1: (cell type enhanced, 6.9 nCPM)
- DSEL: (cell type enhanced, 155.5 nCPM)
- SULF2: (cell type enhanced, 362.3 nCPM)
- PMF1: (cell type enhanced, 23.5 nCPM)
- KCTD16: (cell type enhanced, 491.9 nCPM)
- MISO1: (cell type enhanced, 21.0 nCPM)
- ELMOD1 (ELMO domain containing 1): (cell type enhanced, 123.7 nCPM)
- HCN3: (cell type enhanced, 5.7 nCPM)
- BRINP3: (cell type enhanced, 1626.1 nCPM)
- C7orf25: (group enriched, 7.4 nCPM)
- PREX2: (cell type enhanced, 524.7 nCPM)
- AC011043.1: (cell type enhanced, 46.3 nCPM)
- MOAP1: (cell type enhanced, 11.0 nCPM)
- RNF180: (cell type enhanced, 227.3 nCPM)
- KCNH8: (cell type enhanced, 436.4 nCPM)
- GPR137C: (cell type enhanced, 140.3 nCPM)
- IFI44: (cell type enhanced, 77.0 nCPM)
- AP3S2: (cell type enhanced, 55.9 nCPM)
- ASPRV1: (cell type enhanced, 3.4 nCPM)
- RNF112: (cell type enhanced, 21.1 nCPM)
- ADHFE1: (cell type enhanced, 26.5 nCPM)
- IRF9: (cell type enhanced, 54.8 nCPM)
- DRP2: (cell type enhanced, 21.7 nCPM)
- DCAF15: (cell type enhanced, 11.7 nCPM)
- MTCL3: (group enriched, 35.6 nCPM)
- GLCCI1: (cell type enhanced, 387.5 nCPM)
- DSCAML1: (cell type enhanced, 651.3 nCPM)
- ARNT2: (cell type enhanced, 377.8 nCPM)
- ARSF: (cell type enhanced, 5.2 nCPM)
- CMC2: (cell type enhanced, 80.9 nCPM)
- NLGN4X: (cell type enhanced, 871.7 nCPM)
- RBFOX2: (cell type enhanced, 348.1 nCPM)
- ATCAY: (cell type enhanced, 174.6 nCPM)
- SPRED3 (sprouty related EVH1 domain containing 3): (cell type enhanced, 12.1 nCPM)
- ARSB: (cell type enhanced, 133.6 nCPM)
- SLAIN1: (cell type enhanced, 349.4 nCPM)
- ZNF343: (cell type enhanced, 19.6 nCPM)
- ASTN2: (cell type enhanced, 1333.0 nCPM)
- C1QTNF4: (cell type enhanced, 7.4 nCPM)
- ZNF177: (cell type enhanced, 14.6 nCPM)
- CACNG8 (calcium voltage-gated channel auxiliary subunit gamma 8): (cell type enhanced, 43.2 nCPM)
- SLC35F3 (solute carrier family 35 member F3): (cell type enhanced, 362.3 nCPM)
- AFAP1L2: (cell type enhanced, 213.7 nCPM)
- GABRB1: (cell type enhanced, 332.3 nCPM)
- SNX14: (cell type enhanced, 146.9 nCPM)
- ARHGAP31: (cell type enhanced, 296.1 nCPM)
- BTBD7: (cell type enhanced, 121.3 nCPM)
- LMO3: (cell type enhanced, 176.9 nCPM)
- TAP1: (cell type enhanced, 12.3 nCPM)
- TENM1: (cell type enhanced, 295.1 nCPM)
- ADAM23: (cell type enhanced, 173.2 nCPM)
- ADCYAP1R1: (cell type enhanced, 21.5 nCPM)
- ABCF2 (ATP binding cassette subfamily F member 2): (group enriched, 9.5 nCPM)
- DGKG: (cell type enhanced, 819.5 nCPM)
- KLRC4: (cell type enhanced, 14.6 nCPM)
- TNNI3K: (cell type enhanced, 58.4 nCPM)
- CRB1: (cell type enhanced, 297.4 nCPM)
- GTF2IRD2: (cell type enhanced, 16.9 nCPM)
- FAN1: (cell type enhanced, 40.4 nCPM)
- TUBB: (cell type enhanced, 34.2 nCPM)
- ZNF730: (cell type enhanced, 32.3 nCPM)
- RNF5: (cell type enhanced, 6.4 nCPM)
- GPR19 (G protein-coupled receptor 19): (cell type enhanced, 19.5 nCPM)
- PEAK1: (cell type enhanced, 707.8 nCPM)
- PIK3R1 (phosphoinositide-3-kinase regulatory subunit 1): (cell type enhanced, 578.8 nCPM)
- TRPC3: (cell type enhanced, 53.0 nCPM)
- UNC119: (cell type enhanced, 9.9 nCPM)
- TMEM255A: (cell type enhanced, 48.2 nCPM)
- KIF18B (kinesin family member 18B): (cell type enhanced, 12.9 nCPM)
- EIF4A1: (cell type enhanced, 47.5 nCPM)
- FNIP1 (folliculin interacting protein 1): (group enriched, 171.2 nCPM)
- B3GNT7: (cell type enhanced, 82.0 nCPM)
- IL1RAP: (cell type enhanced, 287.1 nCPM)
- PEX26: (cell type enhanced, 15.1 nCPM)
- DDX39B: (group enriched, 84.8 nCPM)
- ENSG00000259066: (cell type enhanced, 3.8 nCPM)
- ZDHHC22: (cell type enhanced, 41.7 nCPM)
- PCDHGA5: (cell type enhanced, 5.2 nCPM)
- OMG: (cell type enhanced, 146.9 nCPM)
- CA10: (cell type enhanced, 1923.7 nCPM)
- SGPP1: (cell type enhanced, 49.1 nCPM)
- DCAF7: (cell type enhanced, 61.0 nCPM)
- TTC9B: (cell type enhanced, 41.8 nCPM)
- UNC79: (cell type enhanced, 397.8 nCPM)
- AARSD1: (group enriched, 18.0 nCPM)
- PIP4K2B: (cell type enhanced, 32.4 nCPM)
- IFT80: (cell type enhanced, 64.3 nCPM)
- GP1BB (glycoprotein Ib platelet subunit beta): (cell type enhanced, 29.9 nCPM)
- FOXO6: (cell type enhanced, 3.0 nCPM)
- SENP3: (group enriched, 14.1 nCPM)
- SAPCD1: (cell type enhanced, 1.7 nCPM)
- TAS2R14: (cell type enhanced, 1.1 nCPM)
- DNAJC6: (cell type enhanced, 187.8 nCPM)
- GRIA2: (cell type enhanced, 1251.1 nCPM)
- SNTG1: (cell type enhanced, 2990.8 nCPM)
- VPS11: (cell type enhanced, 11.6 nCPM)
- GABBR1: (cell type enhanced, 120.7 nCPM)
- TNR: (cell type enhanced, 4300.5 nCPM)
- SOX21: (cell type enhanced, 32.0 nCPM)
- FLRT2: (cell type enhanced, 327.3 nCPM)
- SAMD1: (cell type enhanced, 11.1 nCPM)
- LRP3: (cell type enhanced, 27.4 nCPM)
- DCP1B: (cell type enhanced, 48.0 nCPM)
- IGSF21: (cell type enhanced, 257.3 nCPM)
- NPIPB3: (cell type enhanced, 3.5 nCPM)
- PTPRK: (cell type enhanced, 469.8 nCPM)
- ST8SIA3: (cell type enhanced, 26.2 nCPM)
- TMEM132D: (cell type enhanced, 834.5 nCPM)
- PSAT1: (cell type enhanced, 80.6 nCPM)
- HFM1: (cell type enhanced, 120.2 nCPM)
- ABCB6: (group enriched, 12.3 nCPM)
- LENG8: (cell type enhanced, 76.3 nCPM)
- RPH3A: (cell type enhanced, 41.5 nCPM)
- DECR2: (cell type enhanced, 4.1 nCPM)
- CSPG4: (cell type enhanced, 101.9 nCPM)
- SYT16: (cell type enhanced, 203.8 nCPM)
- PRRT1: (cell type enhanced, 9.2 nCPM)
- PCDHB14: (group enriched, 9.8 nCPM)
- KCTD7: (cell type enhanced, 15.7 nCPM)
- TMEM240: (cell type enhanced, 16.5 nCPM)
- TMEM145 (transmembrane protein 145): (cell type enhanced, 23.9 nCPM)
- ASB3: (cell type enhanced, 497.5 nCPM)
- SLC35F1: (cell type enhanced, 2098.8 nCPM)
- ANKRD30BL: (cell type enhanced, 101.5 nCPM)
- GPR162: (cell type enhanced, 37.7 nCPM)
- MAP2: (cell type enhanced, 1122.0 nCPM)
- VIPR2: (cell type enhanced, 82.1 nCPM)
- TRIM62: (cell type enhanced, 61.0 nCPM)
- STIMATE: (cell type enhanced, 25.0 nCPM)
- CDH2: (cell type enhanced, 309.6 nCPM)
- AKT3: (cell type enhanced, 830.4 nCPM)
- CLK2: (cell type enhanced, 12.7 nCPM)
- LGI2: (cell type enhanced, 10.4 nCPM)
- SLITRK3: (cell type enhanced, 36.3 nCPM)
- COBL: (cell type enhanced, 617.5 nCPM)
- FAM110B (family with sequence similarity 110 member B): (cell type enhanced, 418.8 nCPM)
- DLL3: (cell type enhanced, 49.3 nCPM)
- ZNF23: (group enriched, 14.6 nCPM)
- BIVM: (group enriched, 80.8 nCPM)
- PRTFDC1 (phosphoribosyl transferase domain containing 1): (cell type enhanced, 104.8 nCPM)
- MYT1L: (cell type enhanced, 310.0 nCPM)
- MTMR7: (cell type enhanced, 122.8 nCPM)
- SPECC1L: (group enriched, 123.8 nCPM)
- REEP2: (cell type enhanced, 37.0 nCPM)
- RIPPLY2: (cell type enhanced, 10.2 nCPM)
- BAALC: (cell type enhanced, 234.4 nCPM)
- SYT9: (cell type enhanced, 92.3 nCPM)
- ABHD16A: (group enriched, 21.7 nCPM)
- SDCCAG8: (cell type enhanced, 252.7 nCPM)
- TUT1: (cell type enhanced, 2.7 nCPM)
- PPFIA2: (cell type enhanced, 841.3 nCPM)
- BCL2L14: (cell type enhanced, 44.2 nCPM)
- USP24: (cell type enhanced, 587.5 nCPM)
- OR2L5: (cell type enhanced, 6.2 nCPM)
- PCDHB4: (cell type enhanced, 14.1 nCPM)
- DDX51: (cell type enhanced, 9.2 nCPM)
- NLGN1: (cell type enhanced, 5377.0 nCPM)
- APCDD1 (APC down-regulated 1): (cell type enhanced, 193.1 nCPM)
- BRINP2: (cell type enhanced, 139.9 nCPM)
- LUZP2: (cell type enriched, 2829.7 nCPM)
- SHISA9 (shisa family member 9): (cell type enhanced, 655.0 nCPM)
- KHDC1: (cell type enhanced, 48.2 nCPM)
- CLIP3: (cell type enhanced, 38.3 nCPM)
- GLUD2: (cell type enhanced, 1.4 nCPM)
- SLC33A1: (cell type enhanced, 26.1 nCPM)
- GABRA3: (cell type enhanced, 73.8 nCPM)
- POLR3E: (cell type enhanced, 22.2 nCPM)
- SLC8A3: (cell type enhanced, 175.8 nCPM)
- TANC2: (cell type enhanced, 846.5 nCPM)
- KCNJ6: (cell type enhanced, 103.7 nCPM)
- KLHL32: (cell type enhanced, 315.3 nCPM)
- BDH1: (cell type enhanced, 62.4 nCPM)
- PCGF2 (polycomb group ring finger 2): (cell type enhanced, 18.5 nCPM)
- RAPGEF6: (cell type enhanced, 198.1 nCPM)
- PLPPR5: (cell type enhanced, 191.4 nCPM)
- TMEFF1: (cell type enhanced, 51.7 nCPM)
- SMIM11: (cell type enhanced, 1.4 nCPM)
- GSG1L: (cell type enhanced, 202.5 nCPM)
- DENND11: (cell type enhanced, 39.8 nCPM)
- OR2L13: (cell type enhanced, 2.5 nCPM)
- NAV2: (cell type enhanced, 1037.3 nCPM)
- RIMS1: (cell type enhanced, 451.2 nCPM)
- ETV1: (cell type enhanced, 260.0 nCPM)
- ELAVL3: (group enriched, 64.9 nCPM)
- NALF1 (NALCN channel auxiliary factor 1): (cell type enhanced, 2806.7 nCPM)
- CASKIN1: (cell type enhanced, 43.7 nCPM)
- PCDHA6: (cell type enhanced, 65.9 nCPM)
- PTPRE: (cell type enhanced, 390.9 nCPM)
- CIT: (cell type enhanced, 123.9 nCPM)
- MEGF10 (multiple EGF like domains 10): (cell type enhanced, 108.9 nCPM)
- ZYX: (cell type enhanced, 15.0 nCPM)
- NPAS3 (neuronal PAS domain protein 3): (cell type enhanced, 3088.9 nCPM)
- KLRK1: (group enriched, 25.1 nCPM)
- NAALAD2 (N-acetylated alpha-linked acidic dipeptidase 2): (cell type enhanced, 148.8 nCPM)
- TMED7: (group enriched, 41.9 nCPM)
- ENSG00000203546: (cell type enhanced, 40.0 nCPM)
- TBC1D24: (cell type enhanced, 32.6 nCPM)
- SNX22: (cell type enhanced, 138.8 nCPM)
- SOX5: (cell type enhanced, 2091.0 nCPM)
- CACNG2: (cell type enhanced, 70.8 nCPM)
- ZCCHC18: (cell type enhanced, 3.5 nCPM)
- APBB1: (cell type enhanced, 73.7 nCPM)
- MISP3: (cell type enhanced, 8.3 nCPM)
- CTIF: (cell type enhanced, 125.3 nCPM)
- ARHGAP23: (cell type enhanced, 27.6 nCPM)
- RCBTB1: (cell type enhanced, 106.8 nCPM)
- CACNG4: (cell type enhanced, 284.4 nCPM)
- ZNF773: (cell type enhanced, 5.5 nCPM)
- SGPL1 (sphingosine-1-phosphate lyase 1): (cell type enhanced, 41.5 nCPM)
- SCNN1D: (cell type enhanced, 11.6 nCPM)
- OTUD7A (OTU deubiquitinase 7A): (cell type enhanced, 183.8 nCPM)
- SEPTIN5: (cell type enhanced, 10.2 nCPM)
- AMPH: (cell type enhanced, 136.2 nCPM)
- DAB1: (cell type enhanced, 1218.2 nCPM)
- TMT1A: (cell type enhanced, 61.9 nCPM)
- PLSCR3: (group enriched, 4.6 nCPM)
- ZNF469: (cell type enhanced, 27.4 nCPM)
- SULT1A3: (cell type enhanced, 2.5 nCPM)
- INSC: (cell type enhanced, 12.1 nCPM)
- CCDC85A: (cell type enhanced, 48.3 nCPM)
- ZMAT3 (zinc finger matrin-type 3): (cell type enhanced, 187.5 nCPM)
- CACNG5: (group enriched, 53.8 nCPM)
- ZFP2: (cell type enhanced, 29.5 nCPM)
- CADM4: (cell type enhanced, 85.9 nCPM)
- KCNIP1: (cell type enhanced, 422.5 nCPM)
- NIPA1: (cell type enhanced, 24.3 nCPM)
- TM9SF1: (group enriched, 12.3 nCPM)
- RAD50: (group enriched, 101.0 nCPM)
- SEMA6B: (cell type enhanced, 27.3 nCPM)
- GSK3A: (cell type enhanced, 8.7 nCPM)
- GLYATL2: (cell type enhanced, 54.2 nCPM)
- TCAF1: (cell type enhanced, 51.6 nCPM)
- RBFOX1: (cell type enhanced, 1432.4 nCPM)
- RBM14: (group enriched, 34.1 nCPM)
- LRFN1: (cell type enhanced, 7.7 nCPM)
- NAV3: (cell type enhanced, 1325.0 nCPM)
- TRAM1L1: (cell type enhanced, 11.2 nCPM)
- UNC80 (unc-80 subunit of NALCN channel complex): (cell type enhanced, 654.4 nCPM)
- DPP6: (cell type enhanced, 3309.6 nCPM)
- ZNF100: (cell type enhanced, 50.6 nCPM)
- CHKB: (cell type enhanced, 31.1 nCPM)
- PYCR3: (cell type enhanced, 2.2 nCPM)
- EHMT2: (cell type enhanced, 30.0 nCPM)
- STMN4: (cell type enhanced, 52.9 nCPM)
- NDN: (cell type enhanced, 22.7 nCPM)
- METTL24: (cell type enhanced, 52.0 nCPM)
- BACC1: (cell type enhanced, 9.0 nCPM)
- RUNX1T1: (cell type enhanced, 350.8 nCPM)
- PRORP: (group enriched, 61.9 nCPM)
- FIGN: (cell type enhanced, 468.7 nCPM)
- RGS7BP: (cell type enhanced, 85.1 nCPM)
- KCND2 (potassium voltage-gated channel subfamily D member 2): (cell type enhanced, 2968.6 nCPM)
- PPP1R9A (protein phosphatase 1 regulatory subunit 9A): (cell type enhanced, 781.9 nCPM)
- MYO19: (cell type enhanced, 31.7 nCPM)
- LYPD1: (cell type enhanced, 57.0 nCPM)
- SRD5A3 (steroid 5 alpha-reductase 3): (cell type enhanced, 12.8 nCPM)
- EVI5L: (cell type enhanced, 85.5 nCPM)
- VARS2: (cell type enhanced, 16.9 nCPM)
- NOL4: (cell type enhanced, 454.9 nCPM)
- PRRX1: (cell type enhanced, 446.9 nCPM)
- PCYT1B: (cell type enhanced, 38.5 nCPM)
- FGF11: (cell type enhanced, 7.7 nCPM)
- AGAP5: (cell type enhanced, 9.9 nCPM)
- EEF2K: (cell type enhanced, 58.0 nCPM)
- SEMA5A: (cell type enhanced, 1407.8 nCPM)
- C10orf90: (cell type enhanced, 330.0 nCPM)
- HILPDA: (cell type enhanced, 4.4 nCPM)
- ARK2C: (cell type enhanced, 57.7 nCPM)
- KCNT2: (cell type enhanced, 388.3 nCPM)
- PCDH17: (cell type enhanced, 255.8 nCPM)
- TOX: (cell type enhanced, 642.6 nCPM)
- PDE4B: (cell type enhanced, 2472.8 nCPM)
- DYRK1B: (cell type enhanced, 8.4 nCPM)
- ST6GALNAC6: (cell type enhanced, 6.1 nCPM)
- SHISA4: (cell type enhanced, 37.7 nCPM)
- BMP7 (bone morphogenetic protein 7): (cell type enhanced, 146.8 nCPM)
- KIZ: (cell type enhanced, 298.8 nCPM)
- DOK5: (cell type enhanced, 104.2 nCPM)
- SMIM48: (cell type enhanced, 19.6 nCPM)
- SESN2: (cell type enhanced, 6.9 nCPM)
- NETO1: (cell type enhanced, 191.0 nCPM)
- GPC6: (cell type enhanced, 964.8 nCPM)
- ITPK1: (cell type enhanced, 54.6 nCPM)
- PPAN: (group enriched, 4.6 nCPM)
- CSMD3: (group enriched, 2465.0 nCPM)
- HTRA1: (cell type enhanced, 316.1 nCPM)
- ZGPAT: (cell type enhanced, 5.7 nCPM)
- TOPORS: (cell type enhanced, 17.2 nCPM)
- TBCE: (cell type enhanced, 1.9 nCPM)
- ADGRL1: (cell type enhanced, 66.5 nCPM)
- GPRASP3: (cell type enhanced, 29.5 nCPM)
- SPRN: (cell type enhanced, 7.6 nCPM)
- ZBTB9: (cell type enhanced, 1.5 nCPM)
- SEMA3E: (cell type enhanced, 244.5 nCPM)
- TMEM271: (cell type enhanced, 5.8 nCPM)
- IFNAR2 (interferon alpha and beta receptor subunit 2): (cell type enhanced, 51.1 nCPM)
- SMIM10L1: (cell type enhanced, 13.2 nCPM)
- ADAMTS17: (cell type enhanced, 572.9 nCPM)
- KIF13A: (cell type enhanced, 1217.1 nCPM)
- SYT14: (cell type enhanced, 234.2 nCPM)
- LY6H: (cell type enhanced, 49.7 nCPM)
- SDC3: (cell type enhanced, 195.0 nCPM)
- UNC5A: (cell type enhanced, 10.7 nCPM)
- ZNF568: (cell type enhanced, 48.3 nCPM)
- ENSG00000285920: (group enriched, 2.2 nCPM)
- GAL3ST4: (cell type enhanced, 24.3 nCPM)
- GTF2H1: (cell type enhanced, 41.2 nCPM)
- CHD7 (chromodomain helicase DNA binding protein 7): (cell type enhanced, 483.9 nCPM)
- SLC4A10: (cell type enhanced, 218.6 nCPM)
- CEP170: (cell type enhanced, 157.7 nCPM)
- ENTREP3: (cell type enhanced, 11.9 nCPM)
- FOXN2: (cell type enhanced, 243.0 nCPM)
- KBTBD4: (cell type enhanced, 4.9 nCPM)
- TVP23A: (cell type enhanced, 39.3 nCPM)
- TMEM121: (cell type enhanced, 25.4 nCPM)
- TNKS: (cell type enhanced, 525.9 nCPM)
- CHST11: (cell type enhanced, 1558.4 nCPM)
- PINX1: (cell type enhanced, 3.8 nCPM)
- LSAMP: (cell type enhanced, 5356.3 nCPM)
- STK32A: (cell type enhanced, 467.5 nCPM)
- CDH11: (cell type enhanced, 238.6 nCPM)
- SHANK3: (cell type enhanced, 39.9 nCPM)
- DNER: (cell type enhanced, 644.2 nCPM)
- DET1: (cell type enhanced, 10.9 nCPM)
- ZSCAN23: (cell type enhanced, 24.5 nCPM)
- C6orf47: (cell type enhanced, 5.4 nCPM)
- NRM: (cell type enhanced, 2.1 nCPM)
- SYS1: (cell type enhanced, 6.6 nCPM)
- CDH18: (cell type enhanced, 324.6 nCPM)
- TPD52L2: (cell type enhanced, 28.4 nCPM)
- ECE2: (cell type enhanced, 43.8 nCPM)
- DACT3: (cell type enhanced, 24.2 nCPM)
- FAXC: (cell type enhanced, 61.0 nCPM)
- FPGT: (cell type enhanced, 49.1 nCPM)
- SMOC1: (cell type enhanced, 747.0 nCPM)
- ZNF229: (cell type enhanced, 9.9 nCPM)
- CLN3: (cell type enhanced, 13.4 nCPM)
- GRIA4: (cell type enhanced, 1662.3 nCPM)
- RNF175: (cell type enhanced, 49.4 nCPM)
- NCAM1: (cell type enhanced, 1404.4 nCPM)
- AGPAT1: (cell type enhanced, 19.2 nCPM)
- MASP1: (cell type enhanced, 37.3 nCPM)
- KHDRBS3: (cell type enhanced, 831.5 nCPM)
- PABPC5: (cell type enhanced, 8.5 nCPM)
- PRR3: (cell type enhanced, 23.3 nCPM)
- TIMM22: (cell type enhanced, 11.3 nCPM)
- KAT6B (lysine acetyltransferase 6B): (cell type enhanced, 178.8 nCPM)
- PCDHGB2: (cell type enhanced, 1.4 nCPM)
- ASTN1: (cell type enhanced, 456.6 nCPM)
- GALT: (cell type enhanced, 16.6 nCPM)
- NSG2: (cell type enhanced, 176.3 nCPM)
- SERF1A (small EDRK-rich factor 1A): (cell type enhanced, 2.0 nCPM)
- NRXN2: (cell type enhanced, 121.0 nCPM)
- ATRNL1: (cell type enhanced, 1822.8 nCPM)
- VMA12: (cell type enhanced, 11.3 nCPM)
- SV2A: (cell type enhanced, 49.8 nCPM)
- UGT8: (cell type enhanced, 135.4 nCPM)
- TNFSF12 (TNF superfamily member 12): (cell type enhanced, 14.3 nCPM)
- OLFM2: (cell type enhanced, 225.2 nCPM)
- NTRK3 (neurotrophic receptor tyrosine kinase 3): (cell type enhanced, 830.2 nCPM)
- SYT11: (cell type enhanced, 196.0 nCPM)
- TMEM229A: (cell type enhanced, 4.1 nCPM)
- CTNND2 (catenin delta 2): (cell type enhanced, 2053.7 nCPM)
- SCG5: (cell type enhanced, 69.4 nCPM)
- SPICE1: (cell type enhanced, 28.5 nCPM)
- RWDD3: (cell type enhanced, 35.8 nCPM)
- PDCD6 (programmed cell death 6): (cell type enhanced, 36.8 nCPM)
- FRMD5: (cell type enhanced, 474.8 nCPM)
